Phenotype: increased erythrocyte cell number
Species: Mus musculus
Database: Mouse Genome Informatics, Mammalian Phenotype annotations of single-gene genotypes
Description: greater number of the cells that transport oxygen, red blood cells, per unit
Identifier: MP:0003131
Synonyms: increased erythrocyte count; increased RBC count; increased RBC number; increased red blood cell count; increased red blood cell number
Parent terms: is a abnormal erythrocyte cell number; is a increased myeloid cell number
Child terms with annotated genes: high mean erythrocyte cell number (5); polycythemia (12); increased fetal derived definitive erythrocyte cell number (1)

Genes whose perturbation gives this phenotype (119):
- Adam17 (a disintegrin and metallopeptidase domain 17): Adam17<tm1a(EUCOMM)Wtsi>/Adam17<+> PMID:24652767
- Adamtsl4 (ADAMTS-like 4): Adamtsl4<em1(IMPC)J>/Adamtsl4<em1(IMPC)J>
- Aftph (aftiphilin): Aftph<em1(IMPC)J>/Aftph<+>
- Akr1c19 (aldo-keto reductase family 1, member C19): Akr1c19<em1(IMPC)J>/Akr1c19<em1(IMPC)J>
- Amt (aminomethyltransferase): Amt<em1(IMPC)Tcp>/Amt<+>
- Ank1 (ankyrin 1, erythroid): Ank1<M1Wlst>/Ank1<+> PMID:21193012; Ank1<M1Wlst>/Ank1<M1Wlst> PMID:21193012; Ank1<MRI23420>/Ank1<+> PMID:22723917; 3 more
- Arhgef1 (Rho guanine nucleotide exchange factor 1): Arhgef1<tm1a(EUCOMM)Wtsi>/Arhgef1<tm1a(EUCOMM)Wtsi>
- Arid4a (AT-rich interaction domain 4A): Arid4a<tm1Alb>/Arid4a<tm1Alb> PMID:18728284
- Asah1 (N-acylsphingosine amidohydrolase 1): Asah1<tm1Medin>/Asah1<tm1Medin> PMID:23681708; Asah1<tm1.2Geno>/Asah1<tm1.2Geno> PMID:29908121
- Atp13a3 (ATPase type 13A3): Atp13a3<em1(IMPC)J>/Atp13a3<em1(IMPC)J>
- Bcl2l11 (BCL2 like 11): Bcl2l11<em1(IMPC)H>/Bcl2l11<em1(IMPC)H>
- Bcl6b (B cell CLL/lymphoma 6, member B): Bcl6b<tm2Dent>/Bcl6b<tm2Dent> PMID:17526724
- Casp8 (caspase 8): Casp8<tm1Yuan>/Casp8<tm1Yuan> PMID:9729047
- Cdc20b (cell division cycle 20B): Cdc20b<em1(IMPC)Wtsi>/Cdc20b<em1(IMPC)Wtsi>
- Cfb (complement factor B): Cfb<tm1.1(KOMP)Wtsi>/Cfb<tm1.1(KOMP)Wtsi>
- Cldn13 (claudin 13): Cldn13<tm1.1(KOMP)Vlcg>/Cldn13<tm1.1(KOMP)Vlcg>
- Clec10a (C-type lectin domain family 10, member A): Clec10a<tm1Hed>/Clec10a<tm1Hed> PMID:12077344
- Clec4g (C-type lectin domain family 4, member g): Clec4g<tm1.1Cfg>/Clec4g<tm1.1Cfg> PMID:23118208
- Coro1c (coronin, actin binding protein 1C): Coro1c<tm1a(KOMP)Wtsi>/Coro1c<+>
- Ctnna2 (catenin alpha 2): Ctnna2<cdf>/Ctnna2<cdf> PMID:9060409
- Cyb561 (cytochrome b-561): Cyb561<tm1a(EUCOMM)Wtsi>/Cyb561<tm1a(EUCOMM)Wtsi>
- Dcdc2b (doublecortin domain containing 2b): Dcdc2b<tm1b(KOMP)Wtsi>/Dcdc2b<tm1b(KOMP)Wtsi>
- Dhx15 (DEAH-box helicase 15): Dhx15<em1(IMPC)Tcp>/Dhx15<+>
- Dido1 (death inducer-obliterator 1): Dido1<tm1Cmar>/Dido1<tm1Cmar> PMID:16127461
- Dock6 (dedicator of cytokinesis 6): Dock6<em1(IMPC)J>/Dock6<+>
- Eme1 (essential meiotic structure-specific endonuclease 1): Eme1<tm1.1(KOMP)Wtsi>/Eme1<tm1.1(KOMP)Wtsi>
- Epas1 (endothelial PAS domain protein 1): Epas1<tm1.1Fsl>/Epas1<tm1.1Fsl> PMID:23640890; Epas1<tm1.1Fsl>/Epas1<+> PMID:23640890
- Esr2 (estrogen receptor 2 (beta)): Esr2<tm1Unc>/Esr2<tm1Unc> PMID:12740446
- Fam107b (family with sequence similarity 107, member B): Fam107b<tm1a(KOMP)Wtsi>/Fam107b<tm1a(KOMP)Wtsi>
- Fam110b (family with sequence similarity 110, member B): Fam110b<tm1a(EUCOMM)Wtsi>/Fam110b<+>
- Fam163a (family with sequence similarity 163, member A): Fam163a<tm2b(KOMP)Wtsi>/Fam163a<tm2b(KOMP)Wtsi>
- Fam221a (family with sequence similarity 221, member A): Fam221a<em1(IMPC)Ccpcz>/Fam221a<em1(IMPC)Ccpcz>
- Ferry3 (FERRY endosomal RAB5 effector complex subunit 3): D6Wsu163e<tm1b(EUCOMM)Wtsi>/D6Wsu163e<tm1b(EUCOMM)Wtsi>
- Fes (Fes proto-oncogene, tyrosine kinase): Fes<tm2Pag>/Fes<tm2Pag> PMID:11909942
- Foxn2 (forkhead box N2): Foxn2<em1(IMPC)Tcp>/Foxn2<em1(IMPC)Tcp>
- Gm5127 (predicted gene 5127): Gm5127<em1(IMPC)J>/Y
- Gpalpp1 (GPALPP motifs containing 1): Gpalpp1<em1(IMPC)Hmgu>/Gpalpp1<em1(IMPC)Hmgu>
- Gpr183 (G protein-coupled receptor 183): Gpr183<tm1.1(KOMP)Vlcg>/Gpr183<tm1.1(KOMP)Vlcg>
- Gpx7 (glutathione peroxidase 7): Gpx7<tm1.1(KOMP)Vlcg>/Gpx7<tm1.1(KOMP)Vlcg>
- Hba (hemoglobin alpha chain complex): Hba<th-J>/Hba<+>; Hba<tm1Ney>/Hba<tm1Ney> PMID:12920035; Hba<b2(th)>/Hba<+> PMID:879556; 1 more
- Hbb (hemoglobin beta chain complex): Hbb<d4>/Hbb<d4> PMID:3839762; Hbb<d4>/Hbb<+> PMID:3839762
- Hbq1a (hemoglobin, theta 1A): Hbq1a<tm1.1(KOMP)Vlcg>/Hbq1a<tm1.1(KOMP)Vlcg>
- Hmgb3 (high mobility group box 3): Hmgb3<tm1Dmb>/Y PMID:15358624
- Ints3 (integrator complex subunit 3): Ints3<em1(IMPC)J>/Ints3<+>
- Jak1 (Janus kinase 1): Jak1<M1Mhda>/Jak1<+> PMID:23791841
- Jak2 (Janus kinase 2): Jak2<tm1.1Jlvl>/Jak2<tm1.1Jlvl> PMID:20472827
- Kctd11 (potassium channel tetramerisation domain containing 11): Kctd11<em1(IMPC)J>/Kctd11<em1(IMPC)J>
- Keg1 (kidney expressed gene 1): Keg1<tm1b(KOMP)Mbp>/Keg1<tm1b(KOMP)Mbp>
- Kit (Kit proto-oncogene receptor tyrosine kinase): Kit<M1Hmgu>/Kit<+> PMID:21553221; Kit<tm4.1Bsm>/Kit<+> PMID:22652566
- Lcn2 (lipocalin 2): Lcn2<tm1Mrgr>/Lcn2<tm1Mrgr> PMID:21507940
- Lmod3 (leiomodin 3 (fetal)): Lmod3<em1(IMPC)Mbp>/Lmod3<+>
- Lpcat2 (lysophosphatidylcholine acyltransferase 2): Lpcat2<em1(IMPC)J>/Lpcat2<em1(IMPC)J>
- Lrfn2 (leucine rich repeat and fibronectin type III domain containing 2): Lrfn2<tm1.1Jaru>/Lrfn2<tm1.1Jaru> PMID:33481887
- Lrfn5 (leucine rich repeat and fibronectin type III domain containing 5): Lrfn5<em1(IMPC)Tcp>/Lrfn5<em1(IMPC)Tcp>
- Luc7l (Luc7-like): Luc7l<em1(IMPC)Mbp>/Luc7l<em1(IMPC)Mbp>
- Luc7l3 (LUC7-like 3 (S. cerevisiae)): Luc7l3<em1(IMPC)J>/Luc7l3<+>
- Mccc2 (methylcrotonoyl-Coenzyme A carboxylase 2 (beta)): Mccc2<em1(IMPC)J>/Mccc2<+>
- Mdm4 (MDM4 regulator of p53): Mdm4<tm1.1Wahl>/Mdm4<tm1.1Wahl> PMID:19573810
- Mirc55: Mirc55<tm1.1Eno>/Mirc55<tm1.1Eno> PMID:18694565
- Mtpap (mitochondrial poly(A) polymerase): Mtpap<tm1.1(KOMP)Vlcg>/Mtpap<+>
- Mvd016: Mvd016/Mvd016<+> PMID:21553221
- Mybbp1a (MYB binding protein (P160) 1a): Mybbp1a<tm1b(EUCOMM)Hmgu>/Mybbp1a<+>
- Myh1 (myosin, heavy polypeptide 1, skeletal muscle, adult): Myh1<tm1b(KOMP)Wtsi>/Myh1<tm1b(KOMP)Wtsi>
- Npr3 (natriuretic peptide receptor 3): Npr3<tm1Unc>/Npr3<tm1Unc> PMID:10377427; Npr3<tm1Unc>/Npr3<+> PMID:10377427
- Nsun2 (NOL1/NOP2/Sun domain family member 2): Nsun2<tm1a(EUCOMM)Wtsi>/Nsun2<tm1a(EUCOMM)Wtsi> PMID:24652767
- Ociad1 (OCIA domain containing 1): Ociad1<tm1.1Msin>/Ociad1<+> PMID:30952670
- oh (obstructive hydrocephalus): oh/oh PMID:4116482
- Phkg2 (phosphorylase kinase, gamma 2 (testis)): Phkg2<tm1.1(KOMP)Vlcg>/Phkg2<+>
- Pi4ka (phosphatidylinositol 4-kinase alpha): Pi4ka<tm1b(EUCOMM)Wtsi>/Pi4ka<+>
- Prkcd (protein kinase C, delta): Prkcd<tm1Qxu>/Prkcd<tm1Qxu> PMID:11976686
- Rab3c (RAB3C, member RAS oncogene family): Rab3c<tm1b(EUCOMM)Wtsi>/Rab3c<tm1b(EUCOMM)Wtsi>
- Rab3il1 (RAB3A interacting protein (rabin3)-like 1): Rab3il1<em1(IMPC)J>/Rab3il1<em1(IMPC)J>
- Rab5a (RAB5A, member RAS oncogene family): Rab5a<tm1b(KOMP)Wtsi>/Rab5a<tm1b(KOMP)Wtsi>
- Rad1 (RAD1 checkpoint DNA exonuclease): Rad1<tm1b(KOMP)Wtsi>/Rad1<+>
- Rgsc1605: Rgsc1605/Rgsc1605<+>
- Rgsc859: Rgsc859/Rgsc859<+>
- Rgsc919: Rgsc919/Rgsc919<+>
- Runx1 (runt related transcription factor 1): Runx1<tm2.1Gss>/Runx1<tm2.1Gss> PMID:23823022
- Rxfp2 (relaxin/insulin-like family peptide receptor 2): Rxfp2<tm1b(EUCOMM)Wtsi>/Rxfp2<tm1b(EUCOMM)Wtsi>
- Sack1g (scaffolding CK1 anchoring protein G): Fam83g<tm1a(EUCOMM)Wtsi>/Fam83g<tm1a(EUCOMM)Wtsi>
- Setd6 (SET domain containing 6): Setd6<tm1.1(KOMP)Mbp>/Setd6<tm1.1(KOMP)Mbp>
- Slc40a1 (solute carrier family 40 (iron-regulated transporter), member 1): Slc40a1<tm1.1Mmfe>/Slc40a1<tm1.1Mmfe> PMID:25100063
- Slfn14 (schlafen 14): Slfn14<em1Nvm>/Slfn14<+> PMID:33496736
- Slx4 (SLX4 structure-specific endonuclease subunit): Slx4<tm1a(EUCOMM)Wtsi>/Slx4<tm1a(EUCOMM)Wtsi> PMID:21240276
- Smap1 (small ArfGAP 1): Smap1<tm1.1Sata>/Smap1<tm1.1Sata> PMID:23434593
- Socs3 (suppressor of cytokine signaling 3): Socs3<tm1Jni>/Socs3<tm1Jni> PMID:10490101
- Sptb (spectrin beta, erythrocytic): Sptb<em1(IMPC)J>/Sptb<+>
- Stau2 (staufen double-stranded RNA binding protein 2): Stau2<em1(IMPC)Mbp>/Stau2<em1(IMPC)Mbp>
- Steap3 (STEAP family member 3): Steap3<tm1.1Mdf>/Steap3<tm1.1Mdf> PMID:16227996; Steap3<tm1.1Atel>/Steap3<tm1.1Atel> PMID:18617898; Steap3<tm1b(EUCOMM)Hmgu>/Steap3<tm1b(EUCOMM)Hmgu>
- Stx2 (syntaxin 2): Stx2<tm1b(EUCOMM)Wtsi>/Stx2<tm1b(EUCOMM)Wtsi>
- Svep1 (sushi, von Willebrand factor type A, EGF and pentraxin domain containing 1): Svep1<tm1b(EUCOMM)Hmgu>/Svep1<+>
- Tcaf2 (TRPM8 channel-associated factor 2): Tcaf2<em1(IMPC)Ccpcz>/Tcaf2<em1(IMPC)Ccpcz>
- Tcim (transcriptional and immune response regulator): Tcim<tm1Icle>/Tcim<tm1Icle> PMID:24937306
- Tent5c (terminal nucleotidyltransferase 5C): Tent5c<em1Adki>/Tent5c<em1Adki> PMID:28931820; Tent5c<em1Hncs>/Tent5c<em1Hncs> PMID:31087039
- Tet2 (tet methylcytosine dioxygenase 2): Tet2<tm1.1Mjxu>/Tet2<tm1.1Mjxu> PMID:21803851
- Tfrc (transferrin receptor): Tfrc<tm1Nca>/Tfrc<+> PMID:10192390; Tfrc<Mvd001>/Tfrc<+> PMID:21553221; Tfrc<em1(IMPC)H>/Tfrc<+>; 1 more
- Tmcc2 (transmembrane and coiled-coil domains 2): Tmcc2<em1Tar>/Tmcc2<em1Tar> PMID:35563652
- Tmem212 (transmembrane protein 212): Tmem212<em1(IMPC)J>/Tmem212<em1(IMPC)J>
- Tmem72 (transmembrane protein 72): Tmem72<tm1b(KOMP)Wtsi>/Tmem72<tm1b(KOMP)Wtsi>
- Tpgs2 (tubulin polyglutamylase complex subunit 2): Tpgs2<tm1.1(KOMP)Vlcg>/Tpgs2<tm1.1(KOMP)Vlcg>
- Tppp (tubulin polymerization promoting protein): Tppp<tm1.1(KOMP)Vlcg>/Tppp<tm1.1(KOMP)Vlcg>
- Tstd1 (thiosulfate sulfurtransferase (rhodanese)-like domain containing 1): Tstd1<em1(IMPC)J>/Tstd1<em1(IMPC)J>
- Ttc39c (tetratricopeptide repeat domain 39C): Ttc39c<em1(IMPC)J>/Ttc39c<em1(IMPC)J>
- Txnl1 (thioredoxin-like 1): Txnl1<em1(IMPC)Tcp>/Txnl1<em1(IMPC)Tcp>
- U2surp (U2 snRNP-associated SURP domain containing): U2surp<em1(IMPC)J>/U2surp<+>
- Ubac1 (ubiquitin associated domain containing 1): Ubac1<em1(IMPC)J>/Ubac1<em1(IMPC)J>
- Uckl1 (uridine-cytidine kinase 1-like 1): Uckl1<em1(IMPC)J>/Uckl1<em1(IMPC)J>
- Ucp1 (uncoupling protein 1 (mitochondrial, proton carrier)): Ucp1<tm1b(EUCOMM)Hmgu>/Ucp1<tm1b(EUCOMM)Hmgu>
- Unk (unkempt family zinc finger): Unk<tm1a(KOMP)Wtsi>/Unk<tm1a(KOMP)Wtsi>
- Vegfb (vascular endothelial growth factor B): Vegfb<tm1b(EUCOMM)Hmgu>/Vegfb<tm1b(EUCOMM)Hmgu>
- Vhl (von Hippel-Lindau tumor suppressor): Vhl<tm1Mcs>/Vhl<tm1Mcs> PMID:17992257
- Wars1 (tryptophanyl-tRNA synthetase1): Wars1<tm1b(EUCOMM)Hmgu>/Wars1<+>
- Wdr45 (WD repeat domain 45): Wdr45<em1Wrst>/Y PMID:34043061
- Wdr53 (WD repeat domain 53): Wdr53<em1(IMPC)J>/Wdr53<em1(IMPC)J>
- Ydjc (YdjC homolog (bacterial)): Ydjc<tm1.1(KOMP)Vlcg>/Ydjc<tm1.1(KOMP)Vlcg>
- Zfp532 (zinc finger protein 532): Zfp532<em1(IMPC)J>/Zfp532<+>
- Zfp760 (zinc finger protein 760): Zfp760<tm1a(EUCOMM)Hmgu>/Zfp760<+>
- Zfpm1 (zinc finger protein, multitype 1): Zfpm1<tm1.1Esv>/Zfpm1<tm1.1Esv> PMID:20010697
- Zswim1 (zinc finger SWIM-type containing 1): Zswim1<tm1b(KOMP)Mbp>/Zswim1<tm1b(KOMP)Mbp>

Further genes annotated to more specific terms (11):
- Agtr1a (angiotensin II receptor, type 1a)
- Blvra (biliverdin reductase A)
- Bpgm (2,3-bisphosphoglycerate mutase)
- Dcc (DCC netrin 1 receptor)
- Egln1 (egl-9 family hypoxia-inducible factor 1)
- Epor (erythropoietin receptor)
- gro20
- hem6
- Pla2g4a (phospholipase A2, group IVA (cytosolic, calcium-dependent))
- Slc11a2 (solute carrier family 11 (proton-coupled divalent metal ion transporters), member 2)
- Ttc7 (tetratricopeptide repeat domain 7)
